# ATP-dependent FeS chaperone activity

Organism: Drosophila melanogaster
Source: Gene Ontology annotations
Aspect: molecular function
Evidence codes: IEA electronic annotation

Binding to and delivering metal ions to a target protein, driven by ATP hydrolysis.

Genes annotated directly (3):
- Nubp1 (NUBP iron-sulfur cluster assembly factor 1): enables, IEA
- Nubp2 (NUBP iron-sulfur cluster assembly factor 2): enables, IEA
- Nubpl (NUBP iron-sulfur cluster assembly factor, mitochondrial): enables, IEA

Identifier: GO:0140663
Synonyms: ATP-dependent FeS carrier activity
Parent terms: is a metallochaperone activity; is a ATP-dependent activity
